Organism: Gallus gallus
Source: Gene Ontology annotations
Aspect: biological process
Evidence codes: IEA electronic annotation

Genes annotated directly (1):
- KDF1 (keratinocyte differentiation factor 1): involved in, IEA

GO term: limb epidermis development
The process whose specific outcome is the progression of the epidermis of the limb over time, from its formation to the mature structure. The limb epidermis is the outer epithelial layer of the limb, it is a complex stratified squamous epithelium.
Identifier: GO:0060887
Parent terms: is a skin epidermis development; part of limb development
